tongue development
Homo sapiens, Harmonizome dataset GO Biological Process Annotations 2015

The process whose specific outcome is the progression of the tongue over time, from its formation to the mature structure. The tongue is the movable, muscular organ on the floor of the mouth of most vertebrates, in many other mammals is the principal organ of taste, aids in the prehension of food, in swallowing, and in modifying the voice as in speech. (Gene Ontology, GO_0043586)

Link: http://amigo.geneontology.org/amigo/term/GO:0043586
Set type: biological process

Genes (11):
- BNC2 (basonuclin zinc finger protein 2)
- EGFR (epidermal growth factor receptor)
- GLI3 (GLI family zinc finger 3)
- HAND2 (heart and neural crest derivatives expressed 2)
- KCNE2 (potassium voltage-gated channel subfamily E regulatory subunit 2)
- LEF1 (lymphoid enhancer binding factor 1)
- NKX2-6 (NK2 homeobox 6)
- PRDM16 (PR/SET domain 16)
- SIX4 (SIX homeobox 4)
- SOX2 (SRY-box transcription factor 2)
- WNT10A (Wnt family member 10A)
